Organism: Mus musculus
Source: Enrichr library MGI Mammalian Phenotype 2017
Set type: genes associated with a phenotype

Genes (15):
Abi1, Des, Ep300, Epor, Epo, Flrt2, Itga4, Ncoa6, Osr1, Pdpn, Ryr2, Speg, Tbx18, Tgfbr3, Zfp36l1

Gene set: MP:0003057 abnormal epicardium morphology
